positive regulation of cell cycle (GO:0045787)
Drosophila melanogaster, FlyEnrichr library GO Biological Process 2018

Set type: genes annotated to a Gene Ontology biological process

Genes (33):
CycB3, CycD, CG16903, CycY, CycC, koko, p53, CycE, pzg, stg, crol, COX5A, CycH, CG10738, Mcm10, CSN5, CycK, Skp2, CycJ, Brca2, mi, SNF4Agamma, Cks85A, PolE2, CycG,
Cks30A, CycB, Delta, CycA, twe, SkpA, Myb, CycT
